Gene set: Mitochondrial Gene Expression Mus musculus WP1263
Species: Mus musculus
Database: Enrichr library WikiPathways 2016
Set type: genes taking part in a curated pathway
Resource: http://www.wikipathways.org/index.php/Download_Pathways

Genes (18):
Camk4, Creb1, Gabpa, Gabpb2, Hcfc1, Mterf1a, Mterf3, Myef2, Nrf1, Polrmt, Ppargc1a, Ppargc1b, Ppp3ca, Pprc1, Sp1, Tfam, Tfb1m, Tfb2m
